Gene list: GOBP_NEGATIVE_REGULATION_OF_PHOSPHOLIPID_BIOSYNTHETIC_PROCESS
Species: Homo sapiens
Database: MSigDB 2026.2.Hs, GO biological process
Description: negative regulation of phospholipid biosynthetic process
Exact source: GO:0071072

Members (5):
PDGFA, MIR30C1, PDGFB, ABCA2, LPIN1
